Organism: Mus musculus
Source: MSigDB 2026.2.Mm, Mammalian Phenotype Ontology

Members (44):
Adipoq, Ahcy, Apex1, Apoe, Arg1, Asl, Bcl3, Bmal1, Cav1, Ccr1, Ccr6, Cd300lf, Ctnnb1, Cybb, Ddah1, Dusp1, Fam3a, H2-M3, Hmgxb4, Hprt1, Hspa1b, Icam1, Ifng, Il10, Il13ra1,
Il18, Kcna5, Lbp, Mb, Mir146, P2rx4, Pecam1, Prdx5, Prkce, Rnf20, S100a1, Slfn2, Snta1, Stat1, Ticam1, Tlr2, Tyk2, Vdr, Zfp36

Gene set: MP_ABNORMAL_NITRIC_OXIDE_HOMEOSTASIS
anomaly in the processes involved in the maintenance of an internal equilibrium of nitric oxide, a free radical gas and a potent vasodilator
Exact source: MP:0003957
